Organism: Bos taurus
Source: Gene Ontology annotations
Aspect: biological process
Further genes annotated only to more specific terms: 350
Evidence codes: IBA biological aspect of ancestor; IEA electronic annotation; ISS sequence or structural similarity

Genes annotated directly (2):
- LTF (lactotransferrin): involved in, IEA; ISS
- GATA3 (GATA binding protein 3): involved in, ISS

Genes annotated directly: involved in, IBA (21):
A0A3Q1M4A5, BCL6, BTN1A1, CD276, LOC504295, MOG, MYNN, ZBTB12, ZBTB14, ZBTB17, ZBTB2, ZBTB24, ZBTB26, ZBTB32, ZBTB34, ZBTB37, ZBTB39, ZBTB6, ZNF134, ZNF711, ZNF829

Genes annotated directly: involved in, IEA (6):
- ZFPM1 (zinc finger protein, FOG family member 1)
- IL10 (interleukin 10)
- TRAF3 (TNF receptor associated factor 3)
- CASP8 (caspase 8)
- CCN4 (cellular communication network factor 4)
- STAT3 (signal transducer and activator of transcription 3)

GO term: regulation of cytokine production
Any process that modulates the frequency, rate, or extent of production of a cytokine.
Identifier: GO:0001817
Synonyms: regulation of cytokine anabolism; regulation of cytokine biosynthesis; regulation of cytokine formation; regulation of cytokine synthesis
Parent terms: is a regulation of gene expression; is a regulation of multicellular organismal process
Regulates: regulates cytokine production
Child terms with annotated genes: negative regulation of cytokine production (131); positive regulation of cytokine production (243); regulation of cytokine production involved in immune response (46); regulation of vascular endothelial growth factor production (17); regulation of type I interferon production (74); regulation of chemokine production (42); regulation of granulocyte macrophage colony-stimulating factor production (6); regulation of hepatocyte growth factor production (1); regulation of type II interferon production (46); regulation of interleukin-1 production (49); regulation of interleukin-10 production (30); regulation of interleukin-12 production (21); regulation of interleukin-13 production (8); regulation of interleukin-15 production (1); regulation of interleukin-17 production (17); regulation of interleukin-18 production (2); regulation of interleukin-2 production (28); regulation of interleukin-23 production (6); regulation of interleukin-4 production (12); regulation of interleukin-5 production (5); regulation of interleukin-6 production (65); regulation of interleukin-8 production (42); regulation of transforming growth factor beta production (11); regulation of granzyme B production (2); regulation of cytokine production involved in inflammatory response (29); regulation of glial cell-derived neurotrophic factor production (2); regulation of macrophage colony-stimulating factor production (1); regulation of tumor necrosis factor superfamily cytokine production (75); regulation of endothelin production (1)
